dolichyl-phosphate-glucose-glycolipid alpha-glucosyltransferase activity
Saccharomyces cerevisiae S288C, Gene Ontology annotations

Catalysis of the transfer of an alpha-D-glucosyl residue from dolichyl-phosphate D-glucose into a membrane lipid-linked oligosaccharide.

Identifier: GO:0004583
Parent terms: is a glucosyltransferase activity
Child terms with annotated genes: dolichyl pyrophosphate Man9GlcNAc2 alpha-1,3-glucosyltransferase activity (1); dolichyl pyrophosphate Glc1Man9GlcNAc2 alpha-1,3-glucosyltransferase activity (1); dolichyl pyrophosphate Glc2Man9GlcNAc2 alpha-1,2-glucosyltransferase activity (1)
Aspect: molecular function
Evidence codes: TAS traceable author statement

Genes annotated directly (1):
- DIE2 (dolichyl-P-Glc:Glc(2)Man(9)GlcNAc(2)-PP-dolichol alpha-1,2- glucosyltransferase): enables, TAS

Further genes annotated to more specific terms (2):
- ALG6 (dolichyl-P-Glc:Man(9)GlcNAc(2)-PP-dolichol alpha-1,3-glucosyltransferase)
- ALG8 (dolichyl-P-Glc:Glc1Man(9)GlcNAc(2)-PP-dolichol alpha-1,3-glucosyltransferase)
